Organism: Caenorhabditis elegans
Source: Gene Ontology annotations
Aspect: biological process
Evidence codes: IGI genetic interaction; IMP mutant phenotype

Genes annotated directly (5):
- camt-1 (Calmodulin-binding transcription activator homolog 1): involved in, IGI with npr-1 PMID:34499028
- cmd-1 (Calmodulin;EF-hand domain-containing protein): involved in, IMP PMID:34499028
- odr-1 (guanylate cyclase): involved in, IMP PMID:10774726
- odr-10 (Serpentine receptor class r-10): involved in, IMP PMID:8601313
- odr-7 (Nuclear hormone receptor family member odr-7): involved in, IMP PMID:8601313

GO term: positive chemotaxis
The directed movement of a motile cell or organism towards a higher concentration of a chemical.
Identifier: GO:0050918
Synonyms: chemoattraction
Parent terms: is a chemotaxis
